Gene set: TG(18:0/18:3(9Z,12Z,15Z)/20:2n6)
Species: Homo sapiens
Database: Harmonizome dataset HMDB Metabolites of Enzymes
Link: http://www.hmdb.ca/metabolites/HMDB45303
Set type: metabolite
Association: protein-metabolite associations by manual literature curation
Measurement: association by literature curation

Genes (34):
APOA1 APOA4 APOA5 APOB APOC3 APOE CD36 CEL CES1 CETP CPT1A CPT1B CPT2 DGAT1 DGAT2 LIPA LIPC LIPE LIPF LIPG LPL MGLL MOGAT1 MOGAT2 MOGAT3
MTTP P4HB PLB1 PNLIP PNLIPRP1 PNLIPRP2 PNPLA3 PNPLA4 SLC27A1
